# cholesterol import

Organism: Gallus gallus
Source: Gene Ontology annotations
Aspect: biological process
Evidence codes: IBA biological aspect of ancestor; IEA electronic annotation

The directed movement of cholesterol into a cell or organelle.

Genes annotated directly (4):
- SCARB1 (scavenger receptor class B member 1): involved in, IBA; IEA
- APOA1 (apolipoprotein AI): involved in, IEA
- STARD5 (StAR related lipid transfer domain containing 5): involved in, IBA; IEA
- CD36 (CD36 molecule): involved in, IEA

Identifier: GO:0070508
Synonyms: cholesterol uptake
Parent terms: is a cholesterol transport
